# nucleotide-sugar metabolic process

Organism: Xenopus laevis
Source: Gene Ontology annotations
Aspect: biological process
Evidence codes: IEA electronic annotation

The cellular chemical reactions and pathways involving nucleotide-sugars, any nucleotide-carbohydrate in which the distal phosphoric residue of a nucleoside 5'-diphosphate is in glycosidic linkage with a monosaccharide or monosaccharide derivative.

Genes annotated directly (1):
- tgds.S (TDP-glucose 4,6-dehydratase S homeolog): acts upstream of or within, IEA

Further genes annotated to more specific terms (24):
gnpnat1.L ugdh.S ugdh.L pmm1.L uxs1.L pgm3.L gne.L extl2.L pmm2.L gfpt2.L fpgtl.L ugp2.S gne.S gmppb.S pmm1.S gmppb.L ugdhl.L fcsk.L ugp2.L gmds.L gmds.S mpi.L mpi.S uxs1.S

Identifier: GO:0009225
Synonyms: nucleotide-sugar metabolism
Parent terms: is a nucleoside phosphate metabolic process; is a carbohydrate derivative metabolic process
Child terms with annotated genes: UDP-alpha-D-glucose metabolic process (2); UDP-N-acetylglucosamine metabolic process (5); nucleotide-sugar biosynthetic process (19); UDP-N-acetylgalactosamine metabolic process (1); GDP-mannose metabolic process (9); UDP-D-xylose metabolic process (2); GDP-L-fucose metabolic process (4); UDP-glucuronate metabolic process (3)
